negative regulation of vulval development (GO:0040027)
Caenorhabditis elegans, WormEnrichr library GO Biological Process GeneRIF Predicted zscore

Set type: genes predicted for the term from their co-expression with genes already linked to it

Genes (199):
mrck-1, depd-5, rme-8, gcn-2, sqv-6, phka-1, dhhc-8, wnk-1, vps-11, daf-15, snrp-200, dock-11, C32D5.10, prp-8, par-4, wrn-1, Y79H2A.3, C50F2.2, atl-1, adpr-1, pad-1, let-711, rbc-2, rrf-3, pqn-87,
T07F8.1, lex-1, gsox-1, tmem-131, unc-40, sax-7, dog-1, B0511.12, npp-7, ecps-1, let-716, lst-6, tftc-1, ints-2, let-765, daf-2, smc-4, npp-21, attf-3, ama-1, T24B8.7, vps-18, Y53F4B.9, apr-1, lin-13,
tcer-1, vps-13A, lat-1, ttc-7, gcn-1, sftb-1, trr-1, lpd-3, nhl-2, Y75B8A.13, fzr-1, tra-2, mel-28, mtm-10, ubr-5, klp-19, hcp-1, cogc-1, gex-3, ints-1, sur-2, F23H11.2, rig-4, snf-6, clk-2,
D1044.6, dhc-1, duo-1, M03C11.3, ttc-17, citk-2, ekl-6, Y48A6C.1, srgp-1, F54B3.1, pms-2, larp-1, cnk-1, cmtr-1, pqn-20, aspm-1, ubr-1, rod-1, chc-1, nkcc-1, Y60A3A.11, dcaf-1, rde-1, M04F3.5, H05C05.1,
ubr-4, R06F6.8, atm-1, scc-2, him-1, taf-1, set-16, phkb-1, R119.1, fhip-1, znfx-1, mig-38, Y71G12B.13, Y48G1C.8, dna-2, dgk-4, rtel-1, T14B4.1, vps-15, npp-3, mon-2, picd-1, vps-13D, tat-3, npp-6,
ced-7, psme-4, eel-1, taf-6.2, C28H8.3, spr-5, top-2, npp-14, mask-1, usp-48, pifk-1A, smgl-1, hecd-1, polq-1, tbc-9, C10G11.6, egl-45, reps-1, emb-4, sdc-3, spt-5, pezo-1, emb-5, cbp-1, pis-1,
scc-3, F41H10.3, smc-3, cand-1, apc-1, F45F2.10, vps-8, Y35H6.3, ZK688.5, rin-1, magu-1, bltp-2, plx-1, hex-3, viln-1, lin-49, scpr-1, hpo-27, ppm-1.D, F25G6.9, let-363, hum-2, smg-1, vab-1, Y50D7A.8,
pole-1, btf-1, toe-1, msh-6, rpoa-1, cip-2A, zyg-9, lin-36, ssl-1, nmy-2, pld-1, hrpu-1, npp-12, lin-38, F55F10.1, nos-3, xpd-1, rha-2, apc-17, wshc-4, top-3B, smc-6, dip-2, npp-10
